Set: DFNB1
Species: Homo sapiens
Database: Enrichr library Rare Diseases AutoRIF Gene Lists
Set type: genes associated with a disease
Resource: https://amp.pharm.mssm.edu/geneshot/

Genes (40):
- ABR (ABR activator of RhoGEF and GTPase)
- AMH (anti-Mullerian hormone)
- C2 (complement C2)
- CATSPER2 (cation channel sperm associated 2)
- CDH23 (cadherin related 23)
- CFP (complement factor properdin)
- CFTR (CF transmembrane conductance regulator)
- CLDN14 (claudin 14)
- CLIC3 (CLIC family member 3)
- CLRN1 (clarin 1)
- CRYL1 (crystallin lambda 1)
- GJA3 (gap junction protein alpha 3)
- GJB2 (gap junction protein beta 2)
- GJB3 (gap junction protein beta 3)
- GJB6 (gap junction protein beta 6)
- GPI (glucose-6-phosphate isomerase)
- GSTM1 (glutathione S-transferase mu 1)
- GSTT1 (glutathione S-transferase theta 1)
- HBD (hemoglobin subunit delta)
- INS (insulin)
- MITF (melanocyte inducing transcription factor)
- MYH14 (myosin heavy chain 14)
- MYO15A (myosin XVA)
- MYO7A (myosin VIIA)
- NR2E3 (nuclear receptor subfamily 2 group E member 3)
- OTOF (otoferlin)
- OTOGL (otogelin like)
- PCDH15 (protocadherin related 15)
- PGD (phosphogluconate dehydrogenase)
- POU3F4 (POU class 3 homeobox 4)
- SERPINB6 (serpin family B member 6)
- SLC26A4 (solute carrier family 26 member 4)
- SOX10 (SRY-box transcription factor 10)
- SRM (spermidine synthase)
- STRC (stereocilin)
- SYK (spleen associated tyrosine kinase)
- TECTA (tectorin alpha)
- TES (testin LIM domain protein)
- TMC1 (transmembrane channel like 1)
- USH2A (usherin)
